Organism: Homo sapiens
Source: TransmiR v3, ChIP-seq

Level 1: binding at a predicted promoter (423):
hsa-let-7a-1, hsa-let-7a-3, hsa-let-7b, hsa-let-7d, hsa-let-7f-1, hsa-mir-10392, hsa-mir-10393, hsa-mir-10394, hsa-mir-10395, hsa-mir-10396a, hsa-mir-10398, hsa-mir-10399, hsa-mir-10401, hsa-mir-10522, hsa-mir-106b, hsa-mir-10a, hsa-mir-1181, hsa-mir-1183, hsa-mir-1199, hsa-mir-1204, hsa-mir-1205, hsa-mir-1206, hsa-mir-1207, hsa-mir-12119, hsa-mir-12122,
hsa-mir-12124, hsa-mir-12128, hsa-mir-12130, hsa-mir-12136, hsa-mir-1225, hsa-mir-1228, hsa-mir-1229, hsa-mir-1234, hsa-mir-1244-1, hsa-mir-1249, hsa-mir-1255b-1, hsa-mir-1258, hsa-mir-1260b, hsa-mir-1268b, hsa-mir-1271, hsa-mir-1273h, hsa-mir-1281, hsa-mir-1284, hsa-mir-1286, hsa-mir-1290, hsa-mir-1293, hsa-mir-1302-10, hsa-mir-1302-2, hsa-mir-1302-3, hsa-mir-1302-7,
hsa-mir-1302-8, hsa-mir-130a, hsa-mir-130b, hsa-mir-139, hsa-mir-140, hsa-mir-141, hsa-mir-142, hsa-mir-144, hsa-mir-1469, hsa-mir-146b, hsa-mir-1470, hsa-mir-1537, hsa-mir-1538, hsa-mir-15a, hsa-mir-16-1, hsa-mir-181a-2, hsa-mir-181b-2, hsa-mir-181c, hsa-mir-181d, hsa-mir-182, hsa-mir-1843, hsa-mir-1910, hsa-mir-1913, hsa-mir-195, hsa-mir-197,
hsa-mir-1972-1, hsa-mir-200a, hsa-mir-200b, hsa-mir-200c, hsa-mir-203b, hsa-mir-2114, hsa-mir-219a-1, hsa-mir-22, hsa-mir-221, hsa-mir-222, hsa-mir-2355, hsa-mir-23a, hsa-mir-24-2, hsa-mir-2467, hsa-mir-25, hsa-mir-26b, hsa-mir-27a, hsa-mir-2861, hsa-mir-301b, hsa-mir-3064, hsa-mir-3124, hsa-mir-3132, hsa-mir-3135a, hsa-mir-3139, hsa-mir-3143,
hsa-mir-3145, hsa-mir-3150b, hsa-mir-3155b, hsa-mir-3159, hsa-mir-3166, hsa-mir-3180-1, hsa-mir-3180-2, hsa-mir-3180-3, hsa-mir-3180-4, hsa-mir-3180-5, hsa-mir-3183, hsa-mir-3186, hsa-mir-3188, hsa-mir-3190, hsa-mir-3191, hsa-mir-3193, hsa-mir-3196, hsa-mir-3198-1, hsa-mir-3199-1, hsa-mir-3202-2, hsa-mir-320e, hsa-mir-330, hsa-mir-337, hsa-mir-33b, hsa-mir-34a,
hsa-mir-3529, hsa-mir-3605, hsa-mir-3613, hsa-mir-3615, hsa-mir-3619, hsa-mir-3621, hsa-mir-3648-1, hsa-mir-3648-2, hsa-mir-3649, hsa-mir-3652, hsa-mir-3660, hsa-mir-3661, hsa-mir-3675, hsa-mir-3678, hsa-mir-3680-2, hsa-mir-3681, hsa-mir-3684, hsa-mir-3688-2, hsa-mir-3692, hsa-mir-378a, hsa-mir-378i, hsa-mir-378j, hsa-mir-3907, hsa-mir-3908, hsa-mir-3918,
hsa-mir-3922, hsa-mir-3925, hsa-mir-3927, hsa-mir-3934, hsa-mir-3940, hsa-mir-3943, hsa-mir-3944, hsa-mir-3960, hsa-mir-3973, hsa-mir-3975, hsa-mir-422a, hsa-mir-4256, hsa-mir-4260, hsa-mir-4265, hsa-mir-4269, hsa-mir-4270, hsa-mir-4278, hsa-mir-4280, hsa-mir-4281, hsa-mir-4284, hsa-mir-4285, hsa-mir-429, hsa-mir-4293, hsa-mir-4304, hsa-mir-4308,
hsa-mir-4309, hsa-mir-4310, hsa-mir-4316, hsa-mir-4322, hsa-mir-4324, hsa-mir-4326, hsa-mir-4420, hsa-mir-4425, hsa-mir-4437, hsa-mir-4439, hsa-mir-4440, hsa-mir-4441, hsa-mir-4442, hsa-mir-4443, hsa-mir-4451, hsa-mir-4473, hsa-mir-4474, hsa-mir-4477a, hsa-mir-4477b, hsa-mir-4479, hsa-mir-4480, hsa-mir-4483, hsa-mir-4484, hsa-mir-4487, hsa-mir-4489,
hsa-mir-4492, hsa-mir-4493, hsa-mir-4496, hsa-mir-4499, hsa-mir-4503, hsa-mir-4505, hsa-mir-4507, hsa-mir-4513, hsa-mir-4514, hsa-mir-4519, hsa-mir-451a, hsa-mir-4520-2, hsa-mir-4521, hsa-mir-4524a, hsa-mir-4526, hsa-mir-4530, hsa-mir-4531, hsa-mir-4536-1, hsa-mir-4536-2, hsa-mir-4537, hsa-mir-4538, hsa-mir-4539, hsa-mir-4632, hsa-mir-4638, hsa-mir-4640,
hsa-mir-4645, hsa-mir-4648, hsa-mir-4654, hsa-mir-4655, hsa-mir-4659a, hsa-mir-4659b, hsa-mir-4660, hsa-mir-4667, hsa-mir-4678, hsa-mir-4681, hsa-mir-4690, hsa-mir-4695, hsa-mir-4698, hsa-mir-4700, hsa-mir-4710, hsa-mir-4712, hsa-mir-4716, hsa-mir-4726, hsa-mir-4732, hsa-mir-4733, hsa-mir-4734, hsa-mir-4736, hsa-mir-4740, hsa-mir-4746, hsa-mir-4747,
hsa-mir-4748, hsa-mir-4752, hsa-mir-4754, hsa-mir-4757, hsa-mir-4761, hsa-mir-4763, hsa-mir-4767, hsa-mir-4772, hsa-mir-4773-2, hsa-mir-4795, hsa-mir-4796, hsa-mir-4804, hsa-mir-484, hsa-mir-491, hsa-mir-492, hsa-mir-493, hsa-mir-497, hsa-mir-5002, hsa-mir-5004, hsa-mir-5010, hsa-mir-5047, hsa-mir-505, hsa-mir-5087, hsa-mir-5187, hsa-mir-5190,
hsa-mir-5194, hsa-mir-5195, hsa-mir-5196, hsa-mir-548ac, hsa-mir-548at, hsa-mir-548au, hsa-mir-548f-3, hsa-mir-548h-2, hsa-mir-548j, hsa-mir-548o, hsa-mir-548s, hsa-mir-548z, hsa-mir-550b-1, hsa-mir-551a, hsa-mir-554, hsa-mir-555, hsa-mir-556, hsa-mir-557, hsa-mir-5571, hsa-mir-5584, hsa-mir-561, hsa-mir-563, hsa-mir-564, hsa-mir-568, hsa-mir-5680,
hsa-mir-5684, hsa-mir-5689, hsa-mir-5692a-2, hsa-mir-5692c-2, hsa-mir-5696, hsa-mir-5698, hsa-mir-5700, hsa-mir-5703, hsa-mir-5708, hsa-mir-5787, hsa-mir-582, hsa-mir-584, hsa-mir-591, hsa-mir-593, hsa-mir-603, hsa-mir-604, hsa-mir-606, hsa-mir-607, hsa-mir-6071, hsa-mir-6073, hsa-mir-6077, hsa-mir-6080, hsa-mir-6083, hsa-mir-6090, hsa-mir-6129,
hsa-mir-6131, hsa-mir-6132, hsa-mir-615, hsa-mir-619, hsa-mir-635, hsa-mir-638, hsa-mir-641, hsa-mir-649, hsa-mir-650, hsa-mir-6504, hsa-mir-6506, hsa-mir-6510, hsa-mir-6511a-2, hsa-mir-6529, hsa-mir-658, hsa-mir-661, hsa-mir-665, hsa-mir-6716, hsa-mir-6717, hsa-mir-6718, hsa-mir-6721, hsa-mir-6722, hsa-mir-6724-1, hsa-mir-6724-2, hsa-mir-6724-3,
hsa-mir-6729, hsa-mir-6731, hsa-mir-6736, hsa-mir-6738, hsa-mir-6740, hsa-mir-6745, hsa-mir-6746, hsa-mir-6751, hsa-mir-6752, hsa-mir-6756, hsa-mir-6760, hsa-mir-6761, hsa-mir-6762, hsa-mir-6763, hsa-mir-6770-2, hsa-mir-6772, hsa-mir-6773, hsa-mir-6774, hsa-mir-6777, hsa-mir-6779, hsa-mir-6784, hsa-mir-6793, hsa-mir-6796, hsa-mir-6799, hsa-mir-6810,
hsa-mir-6814, hsa-mir-6818, hsa-mir-6822, hsa-mir-6829, hsa-mir-6830, hsa-mir-6835, hsa-mir-6842, hsa-mir-6859-2, hsa-mir-6863, hsa-mir-6871, hsa-mir-6880, hsa-mir-6883, hsa-mir-6887, hsa-mir-7-1, hsa-mir-7109, hsa-mir-7112, hsa-mir-7155, hsa-mir-7159, hsa-mir-759, hsa-mir-760, hsa-mir-7702, hsa-mir-7845, hsa-mir-7846, hsa-mir-7848, hsa-mir-7849,
hsa-mir-7850, hsa-mir-7852, hsa-mir-7854, hsa-mir-7973-2, hsa-mir-7978, hsa-mir-8067, hsa-mir-8072, hsa-mir-8075, hsa-mir-8076, hsa-mir-8085, hsa-mir-8089, hsa-mir-877, hsa-mir-921, hsa-mir-92b, hsa-mir-93, hsa-mir-938, hsa-mir-944, hsa-mir-9851, hsa-mir-9898, hsa-mir-9902-1, hsa-mir-9902-2, hsa-mir-9903, hsa-mir-9986

Level 2: binding at a promoter supported by high-throughput data (466):
hsa-let-7e, hsa-let-7f-2, hsa-let-7g, hsa-let-7i, hsa-mir-101-1, hsa-mir-101-2, hsa-mir-103a-1, hsa-mir-103a-2, hsa-mir-1178, hsa-mir-1180, hsa-mir-1200, hsa-mir-1203, hsa-mir-1226, hsa-mir-1227, hsa-mir-1236, hsa-mir-1237, hsa-mir-1243, hsa-mir-1248, hsa-mir-1252, hsa-mir-1254-1, hsa-mir-1255b-2, hsa-mir-125a, hsa-mir-126, hsa-mir-1266, hsa-mir-1273c,
hsa-mir-1273d, hsa-mir-1277, hsa-mir-1278, hsa-mir-128-1, hsa-mir-1285-1, hsa-mir-1287, hsa-mir-1288, hsa-mir-1289-1, hsa-mir-1291, hsa-mir-1292, hsa-mir-1294, hsa-mir-1296, hsa-mir-1302-11, hsa-mir-1302-4, hsa-mir-1302-5, hsa-mir-1303, hsa-mir-1306, hsa-mir-1307, hsa-mir-1322, hsa-mir-1343, hsa-mir-135b, hsa-mir-146a, hsa-mir-148b, hsa-mir-150, hsa-mir-151a,
hsa-mir-1539, hsa-mir-155, hsa-mir-15b, hsa-mir-16-2, hsa-mir-17, hsa-mir-1825, hsa-mir-185, hsa-mir-186, hsa-mir-18a, hsa-mir-1908, hsa-mir-1909, hsa-mir-191, hsa-mir-1914, hsa-mir-193a, hsa-mir-1976, hsa-mir-19a, hsa-mir-19b-1, hsa-mir-203a, hsa-mir-20a, hsa-mir-21, hsa-mir-210, hsa-mir-2116, hsa-mir-223, hsa-mir-2277, hsa-mir-2278,
hsa-mir-23b, hsa-mir-24-1, hsa-mir-26a-2, hsa-mir-27b, hsa-mir-28, hsa-mir-2909, hsa-mir-29b-2, hsa-mir-29c, hsa-mir-301a, hsa-mir-30a, hsa-mir-30b, hsa-mir-30c-1, hsa-mir-30c-2, hsa-mir-30d, hsa-mir-30e, hsa-mir-3115, hsa-mir-3120, hsa-mir-3121, hsa-mir-3122, hsa-mir-3128, hsa-mir-3134, hsa-mir-3137, hsa-mir-3140, hsa-mir-3142, hsa-mir-3146,
hsa-mir-3150a, hsa-mir-3153, hsa-mir-3155a, hsa-mir-3157, hsa-mir-3158-1, hsa-mir-3160-1, hsa-mir-3165, hsa-mir-3173, hsa-mir-3174, hsa-mir-3175, hsa-mir-3176, hsa-mir-3177, hsa-mir-3178, hsa-mir-3179-1, hsa-mir-3179-4, hsa-mir-3184, hsa-mir-3192, hsa-mir-3198-2, hsa-mir-3199-2, hsa-mir-32, hsa-mir-320a, hsa-mir-320b-2, hsa-mir-324, hsa-mir-33a, hsa-mir-342,
hsa-mir-345, hsa-mir-3607, hsa-mir-3609, hsa-mir-361, hsa-mir-3610, hsa-mir-3611, hsa-mir-3614, hsa-mir-3618, hsa-mir-3620, hsa-mir-3651, hsa-mir-3654, hsa-mir-3655, hsa-mir-3656, hsa-mir-3657, hsa-mir-3658, hsa-mir-365b, hsa-mir-3662, hsa-mir-3667, hsa-mir-3671, hsa-mir-3677, hsa-mir-3679, hsa-mir-3680-1, hsa-mir-3686, hsa-mir-3690-1, hsa-mir-3691,
hsa-mir-378d-2, hsa-mir-378e, hsa-mir-3909, hsa-mir-3910-2, hsa-mir-3912, hsa-mir-3941, hsa-mir-3942, hsa-mir-3945, hsa-mir-423, hsa-mir-425, hsa-mir-4257, hsa-mir-4258, hsa-mir-4263, hsa-mir-4292, hsa-mir-4295, hsa-mir-4296, hsa-mir-4315-1, hsa-mir-4315-2, hsa-mir-4317, hsa-mir-4320, hsa-mir-4329, hsa-mir-4422, hsa-mir-4424, hsa-mir-4434, hsa-mir-4435-1,
hsa-mir-4435-2, hsa-mir-4438, hsa-mir-4444-1, hsa-mir-4448, hsa-mir-4449, hsa-mir-4452, hsa-mir-4453, hsa-mir-4457, hsa-mir-4458, hsa-mir-4459, hsa-mir-4467, hsa-mir-4470, hsa-mir-4482, hsa-mir-4485, hsa-mir-4498, hsa-mir-449a, hsa-mir-449b, hsa-mir-449c, hsa-mir-4500, hsa-mir-4506, hsa-mir-4511, hsa-mir-4515, hsa-mir-4517, hsa-mir-4518, hsa-mir-4522,
hsa-mir-4523, hsa-mir-4534, hsa-mir-454, hsa-mir-4633, hsa-mir-4639, hsa-mir-4641, hsa-mir-4642, hsa-mir-4644, hsa-mir-4647, hsa-mir-4651, hsa-mir-4653, hsa-mir-4657, hsa-mir-4658, hsa-mir-4663, hsa-mir-4668, hsa-mir-4669, hsa-mir-4672, hsa-mir-4677, hsa-mir-4680, hsa-mir-4687, hsa-mir-4688, hsa-mir-4706, hsa-mir-4707, hsa-mir-4709, hsa-mir-4720,
hsa-mir-4721, hsa-mir-4722, hsa-mir-4723, hsa-mir-4725, hsa-mir-4727, hsa-mir-4728, hsa-mir-4730, hsa-mir-4738, hsa-mir-4744, hsa-mir-4745, hsa-mir-4749, hsa-mir-4750, hsa-mir-4751, hsa-mir-4753, hsa-mir-4755, hsa-mir-4764, hsa-mir-4765, hsa-mir-4769, hsa-mir-4771-2, hsa-mir-4777, hsa-mir-4779, hsa-mir-4781, hsa-mir-4782, hsa-mir-4784, hsa-mir-4786,
hsa-mir-4797, hsa-mir-4799, hsa-mir-4802, hsa-mir-4999, hsa-mir-499a, hsa-mir-5000, hsa-mir-5001, hsa-mir-5006, hsa-mir-5009, hsa-mir-5088, hsa-mir-5089, hsa-mir-5090, hsa-mir-5091, hsa-mir-5094, hsa-mir-5193, hsa-mir-544b, hsa-mir-548a-3, hsa-mir-548al, hsa-mir-548aw, hsa-mir-548bb, hsa-mir-548d-1, hsa-mir-548e, hsa-mir-548l, hsa-mir-548n, hsa-mir-548o-2,
hsa-mir-548t, hsa-mir-548u, hsa-mir-548v, hsa-mir-550a-1, hsa-mir-550a-2, hsa-mir-550a-3, hsa-mir-553, hsa-mir-558, hsa-mir-5581, hsa-mir-5582, hsa-mir-5585, hsa-mir-5587, hsa-mir-559, hsa-mir-562, hsa-mir-5687, hsa-mir-569, hsa-mir-5690, hsa-mir-5692b, hsa-mir-5695, hsa-mir-5697, hsa-mir-576, hsa-mir-579, hsa-mir-580, hsa-mir-581, hsa-mir-583,
hsa-mir-589, hsa-mir-590, hsa-mir-597, hsa-mir-598, hsa-mir-601, hsa-mir-6070, hsa-mir-6079, hsa-mir-6081, hsa-mir-611, hsa-mir-612, hsa-mir-6125, hsa-mir-613, hsa-mir-6133, hsa-mir-614, hsa-mir-616, hsa-mir-621, hsa-mir-623, hsa-mir-624, hsa-mir-625, hsa-mir-626, hsa-mir-628, hsa-mir-630, hsa-mir-632, hsa-mir-636, hsa-mir-637,
hsa-mir-639, hsa-mir-642a, hsa-mir-647, hsa-mir-6501, hsa-mir-6502, hsa-mir-6505, hsa-mir-6508, hsa-mir-6511a-1, hsa-mir-6511b-1, hsa-mir-6513, hsa-mir-6514, hsa-mir-6515, hsa-mir-6516, hsa-mir-659, hsa-mir-671, hsa-mir-6719, hsa-mir-6728, hsa-mir-6730, hsa-mir-6733, hsa-mir-6734, hsa-mir-6735, hsa-mir-6737, hsa-mir-6739, hsa-mir-6741, hsa-mir-6742,
hsa-mir-6743, hsa-mir-6749, hsa-mir-6750, hsa-mir-6753, hsa-mir-6755, hsa-mir-6757, hsa-mir-6758, hsa-mir-6759, hsa-mir-6766, hsa-mir-6767, hsa-mir-6769a, hsa-mir-6769b, hsa-mir-6770-1, hsa-mir-6770-3, hsa-mir-6771, hsa-mir-6776, hsa-mir-6778, hsa-mir-6780a, hsa-mir-6780b, hsa-mir-6781, hsa-mir-6785, hsa-mir-6786, hsa-mir-6787, hsa-mir-6789, hsa-mir-6790,
hsa-mir-6791, hsa-mir-6797, hsa-mir-6798, hsa-mir-6800, hsa-mir-6801, hsa-mir-6802, hsa-mir-6803, hsa-mir-6804, hsa-mir-6806, hsa-mir-6807, hsa-mir-6808, hsa-mir-6812, hsa-mir-6813, hsa-mir-6816, hsa-mir-6819, hsa-mir-6820, hsa-mir-6823, hsa-mir-6824, hsa-mir-6825, hsa-mir-6826, hsa-mir-6827, hsa-mir-6831, hsa-mir-6832, hsa-mir-6833, hsa-mir-6834,
hsa-mir-6838, hsa-mir-6840, hsa-mir-6843, hsa-mir-6844, hsa-mir-6847, hsa-mir-6848, hsa-mir-6849, hsa-mir-6850, hsa-mir-6852, hsa-mir-6853, hsa-mir-6854, hsa-mir-6856, hsa-mir-6859-1, hsa-mir-6859-3, hsa-mir-6862-1, hsa-mir-6862-2, hsa-mir-6864, hsa-mir-6865, hsa-mir-6866, hsa-mir-6869, hsa-mir-6870, hsa-mir-6873, hsa-mir-6874, hsa-mir-6875, hsa-mir-6877,
hsa-mir-6878, hsa-mir-6879, hsa-mir-6881, hsa-mir-6882, hsa-mir-6884, hsa-mir-6885, hsa-mir-6888, hsa-mir-6889, hsa-mir-6891, hsa-mir-6892, hsa-mir-7108, hsa-mir-711, hsa-mir-7110, hsa-mir-7111, hsa-mir-7150, hsa-mir-7160, hsa-mir-7161, hsa-mir-761, hsa-mir-765, hsa-mir-7703, hsa-mir-7705, hsa-mir-7706, hsa-mir-7847, hsa-mir-7851, hsa-mir-7974,
hsa-mir-7976, hsa-mir-8061, hsa-mir-8063, hsa-mir-8077, hsa-mir-8082, hsa-mir-8086, hsa-mir-922, hsa-mir-92a-1, hsa-mir-933, hsa-mir-937, hsa-mir-939, hsa-mir-940, hsa-mir-943, hsa-mir-95, hsa-mir-98, hsa-mir-99b

Transcription factor: IKZF1 (IKAROS family zinc finger 1)
